microRNA set: negative regulation of lipid metabolic process (GO:0045833)
Species: Mus musculus
Database: miEAA, GO Annotations indirect mature

microRNAs (1):
- mmu-miR-122-5p
